Relations of Homo sapiens HFM1 in curated interaction databases, through Pathway Commons

HFM1 interacts with FAM107A (BioGRID) [PMID 28604741]; NR3C1 (BioGRID) [PMID 31182584]; RIGI (BioGRID) [PMID 32513696]; RPS27L (BioGRID) [PMID 34133714]; SLFN11 (BioGRID) [PMID 33536335]; TRIM25 (BioGRID) [PMID 29117863].